# glycogen storage disease IXC

Organism: Mus musculus
Source: Alliance of Genome Resources disease annotations
Evidence codes: IEA electronic annotation

A glycogen storage disease IX characterized by autosomal recessive inheritance of hepatomegaly, hypotonia, growth retardation, and liver dysfunction with onset in childhood and improvement of symptoms with age that has material basis in homozygous and compound heterozygous mutation in the PHKG2 gene on chromosome 16p11.

Associated genes (1):
- Phkg2 (phosphorylase kinase, gamma 2 (testis)): implicated via orthology, IEA based on PHKG2 (Hsa)

Identifier: DOID:0111043
Synonyms: glycogenosis type 9C; glycogenosis type IXc; glycogen storage disease type 9C; glycogen storage disease type IXc; GSD9C; GSD IXC
Parent terms: is a glycogen storage disease IX; is a autosomal recessive disease
